microRNA set: peripheral nervous system axon regeneration (GO:0014012)
Species: Mus musculus
Database: miEAA, GO Annotations indirect mature

microRNAs (3):
mmu-miR-195a-5p, mmu-miR-425-5p, mmu-miR-758-3p
